# ZNF415 (zinc finger protein 415)

Organism: Homo sapiens
Source: ChEA3 tissue library, skin
Content: genes co-expressed with the factor in samples of this tissue

Co-expressed genes (300):
RAC1P7, RPL7P26, RPS3AP49, ANXA2P2, ASS1P7, RP11-15B17.2, AC023128.2, GAPDHP72, ARMS2, MTCL1P1, EEF1A1P14, EEF1A1P34, EEF1A1P8, RP11-288E14.2, RPL36AP15, EEF1A1P36, ANXA2P3, GAPDHP64, RP11-819M15.1, EEF1A1P28, RBPMSLP, AC018738.2, RPS16P9, ACTG1P11, ACTG1P2,
GHC-210E9.2, EEF1A1P25, ATP5MC2P4, CNN2P4, RP11-889L3.1, RPL7P50, RP11-481E4.1, CTD-2267D19.4, CTD-2063L20.1, VAMP5, RPL24P2, FAM114A1, RGS2, RP11-553N16.1, RP11-16F15.2, SLC25A5P1, RPL21P7, DMGDH, CHURC1-FNTB, RP11-778D9.4, RPL5P27, EEF1A1P38, EEF1GP1, GAPDHP76, AC097523.1,
RP11-302F12.2, BP-2168N6.1, RP11-439L8.2, PABPC1P11, RP11-69L16.5, EEF1A1P22, CFHR3, PSME2P2, GAPDHP38, RPS3AP47, NAP1L1P3, NRBF2P2, RP11-415K20.1, CTC-543D15.1, SEC22B, RPL15P20, FTLP2, RPSAP69, ANXA2P1, RPL15P2, GAPDHP70, ARID5B, RBMX2P1, CAPZA1, FKBP7,
CCNJP2, RP11-73B8.1, LILRA2, DPYSL2, RPL7P8, RP11-190C22.1, MRPL35P4, RPL3P3, EEF1A1P33, FTLP5, PSTK, C6orf62, ATP5F1CP1, RP11-209A2.1, FHL1, ACTBP9, AC006445.7, AC006386.1, AC012005.1, RP11-553P9.1, NBPF17P, EEF1A1P2, RP11-254A17.1, HACD4, PPIAP25,
HSP90AA6P, LUM, FAM153CP, RP11-621H8.2, RPS6P20, CH17-12M21.1, FTLP3, CTA-242H14.1, RP11-64K7.1, CDC42P3, ONECUT3, NACAP7, SRP14, RP11-85G20.2, NDUFV2P1, SOCS2P1, LYSET, EEF1A1P29, AK6, CR848007.2, RP11-229P13.2, RPL7P56, SLC26A8, RP11-278L15.6, BANF1P4,
EIF4A1P4, RP11-9D8.1, DEPDC4, RPL6P30, RAP2B, ACTG1P15, RP11-488L18.1, HNRNPA1P15, RPL3P8, RP11-169K16.8, SLC22A11, FAM166AP7, RPL23AP83, SCN11A, IL10RB, RP5-988G15.1, PPP1CB, RPL21P127, SAR1A, RP11-118H4.1, RP11-395C3.1, RP11-247I13.3, SVOP, DOCK8-AS1, RPL7P47,
RP1-72A23.1, RP11-9G10.1, RPL5P6, SLC25A52, FKBP1C, ZDHHC8BP, FNIP1, G6PC1, RP11-762I7.5, CALM2P3, RPS19P3, RPL32P9, ACTG1P19, AC079834.1, AC010886.2, PSG10P, MYT1L, IFITM2, RP11-291L19.1, ZNF969P, LYL1, NUDT6, DNAAF6, RP11-295P22.4, RP11-114H7.1,
TMEM52B, NPM1P33, SPATA1, RPL5P17, RP5-996D20.3, RP11-809N15.3, LRRC27, TPT1P11, URGCP-MRPS24, RP11-113A11.1, CNN2P12, RPL23AP2, PDILT, RPL30P4, RP11-134K1.2, NPM1P39, C16orf89, CYP4F60P, YIPF5, GAPDHP65, IAH1, GAPDHP74, TMEM53, GPRASP3, CWC22,
RPL4P2, IMPG1, GAPDHP21, RP13-585F24.1, CTC-451P13.1, CSPG4P5, HNRNPH1P3, RPL3P5, MTCO2P8, ARF4P1, RP11-175P19.2, PHKG1, HSP90AB2P, EEF1A1P19, MDS2, BICC1, TMEM263, AC063976.7, PXK, CCDC157, RP11-570G20.1, CTD-2583A14.9, EEF1A1P9, AC012065.5, IAPP,
SIGLEC11, HSCB, GPX1P1, CELA2A, AC093107.7, AC097523.3, PRH1, CTD-2158P22.1, RP3-412A9.15, BEX3, RPL3P7, USP9YP3, RP11-111F16.2, DOC2A, RPL7AP71, ANKRD20A7P, RP11-353H3.1, RP11-77H9.1, LSM12, RP13-824C8.2, GNG3, SMPD4P2, RPL5P15, SPCS2P4, DENND6B,
CYP3A43, CSNK1A1, TMSB4XP4, RP11-615I16.1, IL40, PPIAL4F, DDX50P2, RP11-302I18.1, TBL1XR1, RP11-420H19.3, CTD-2542C24.2, MARCKS, CFAP97D1, TEKT2, RP11-407P2.1, RP11-466F5.6, RPL34P22, AMY1B, DCUN1D4, RP11-941H19.2, RPL7P6, SKP1, OR13I1P, MTCO3P21, TP53TG3D,
ACOXL, KCNE1, TMEM239, PSMA5, EEF1A1P26, PRXL2C, RP11-124D2.7, PIP4K2A, MTND4P10, PRELID3BP3, RP11-253E3.1, CACYBPP2, AC111200.2, GLT8D2, ATG12, TASL, TBXA2R, CLEC4A, RP11-611O2.3, RPL15P18, GAPDHP73, CTTN, TCAM1P, RP11-195B21.3, MOCS2
